ADY3
Saccharomyces cerevisiae, YeastEnrichr library PPI Hubs BioGRID 2018

Set type: interaction partners of the named gene

Genes (58):
AMOTL2, BIL1, DAL80, VPS64, SPO21, CHA4, SPC19, KEL2, TYE7, VPS20, KGD2, SLI15, MUK1, CNM67, NUD1, EPO1, GCC1, NAB2, FRT2, SSP1, SSA1, ISW1, SPERT, HSP82, RDR1,
PDB1, SSA2, HUA1, HSP26, MPS2, CAT2, LAM6, ENO2, APE1, NFI1, SPC29, DON1, PEX14, URK1, NDC80, ATG17, ZBTB8A, CEP55, BBP1, SKN7, SPC24, SPC42, RGA1, FRT1, GMCL1,
CDC28, NAM7, NGG1, NUF2, URC2, DIG1, ENT2, MPC54
